positive regulation of macrophage apoptotic process
Gallus gallus, Gene Ontology annotations

Any process that activates or increases the frequency, rate or extent of macrophage apoptotic process.

Identifier: GO:2000111
Parent terms: is a positive regulation of myeloid cell apoptotic process; is a positive regulation of leukocyte apoptotic process; is a regulation of macrophage apoptotic process
Regulates: positively regulates macrophage apoptotic process
Aspect: biological process
Evidence codes: IEA electronic annotation

Genes annotated directly (1):
- SIRT1 (sirtuin 1): involved in, IEA
